# gamma-catenin binding

Organism: Canis lupus familiaris
Source: Gene Ontology annotations
Aspect: molecular function
Evidence codes: IBA biological aspect of ancestor; IEA electronic annotation

Binding to catenin complex gamma subunit.

Genes annotated directly (3):
- DSG1 (desmoglein 1): enables, IBA; IEA
- APC2 (APC regulator of WNT signaling pathway 2): enables, IBA; IEA
- APC (APC regulator of WNT signaling pathway): enables, IBA; IEA

Genes annotated directly: enables, IEA (5):
- PTPRJ (protein tyrosine phosphatase receptor type J)
- DSC3 (desmocollin 3)
- CDH1 (cadherin 1)
- TCF7L2 (transcription factor 7 like 2)
- LEF1 (lymphoid enhancer binding factor 1)

Identifier: GO:0045295
Synonyms: plakoglobin binding
Parent terms: is a protein binding
